# Muscle cells, Prostate

Organism: Homo sapiens
Source: singleCellBase
Tissue: Prostate

Markers, PMID 30566875 (1):
DCN

Markers, PMID 31317052 (1):
- ACTA2 (actin alpha 2, smooth muscle)

Markers, PMID 31317052 (1):
MYL9

Markers, PMID 33032611 (1):
PLN

Subtypes: Smooth muscle cells
Papers: A Cellular Anatomy of the Normal Adult Human Prostate and Prostatic Urethra | Single-cell RNA-Seq analysis identifies a putative epithelial stem cell population in Human primary prostate cells in monolayer and organoid culture conditions | Identification of a distinct luminal subgroup diagnosing and stratifying early stage prostate cancer by tissue-based single-cell RNA sequencing
